Organism: Caenorhabditis elegans
Source: Gene Ontology annotations
Aspect: biological process
Evidence codes: IMP mutant phenotype

Genes annotated directly (1):
- skn-1 (BZIP domain-containing protein;Protein skinhead-1): involved in, IMP PMID:22560223

GO term: positive regulation of cellular response to oxidative stress
Any process that activates or increases the frequency, rate or extent of cellular response to oxidative stress.
Identifier: GO:1900409
Synonyms: up regulation of cellular response to oxidative stress; up-regulation of cellular response to oxidative stress; upregulation of cellular response to oxidative stress
Parent terms: is a positive regulation of cellular process; is a regulation of cellular response to oxidative stress; is a positive regulation of response to oxidative stress
Regulates: positively regulates cellular response to oxidative stress
